Organism: Caenorhabditis elegans
Source: WormEnrichr library Coexpression Predicted GO Biological Process 2018
Set type: genes predicted for the term from their co-expression with genes already linked to it

Genes (171):
aat-5, abts-3, ace-2, acy-1, aex-3, asd-2, atgp-1, B0198.3, bar-1, blmp-1, bug-1, cab-1, camt-1, cca-1, ccb-1, cccp-1, cdk-14, cdka-1, ceh-18, cfi-1, cha-1, ckr-2, clip-1, cmk-1, cpna-5,
daf-12, daf-5, deb-1, dep-1, dgk-1, dlk-1, dop-5, dyc-1, dyn-1, eff-1, egl-10, egl-13, egl-15, egl-19, egl-2, egl-21, egl-30, egl-44, egl-8, eps-8, exc-5, exc-7, F10E7.9, F21D12.3, F43B10.1,
feh-1, frm-3, fut-8, gar-2, gar-3, gbb-1, gbb-2, glc-3, glr-5, gpa-7, gpcp-1, hda-4, hif-1, hlb-1, hlh-30, ida-1, jnk-1, jph-1, kcc-2, kin-1, kin-2, kin-29, kin-36, klu-1, let-756,
lgc-39, lin-14, lin-18, lin-2, madd-4, madf-9, marc-5, mbl-1, mca-2, mca-3, mec-1, mef-2, mgl-2, mlk-1, mrp-1, mup-2, myrf-1, ncx-4, nep-2, nhl-1, nhr-3, nkb-3, nlg-1, nlp-14, pat-12,
pat-2, pat-4, pde-4, pde-6, pdfr-1, plc-1, pry-1, ptb-1, ptl-1, ptp-3, qui-1, rab-3, rbf-1, rfip-1, rig-6, rimb-1, rrc-1, sad-1, saeg-1, sams-1, sem-4, slo-1, slo-2, snf-11, snt-4,
soc-2, sol-1, svh-5, syd-1, syg-1, tag-180, tag-343, tax-6, tbc-16, tmc-1, tom-1, tpa-1, trk-1, trp-2, twk-17, tyra-3, ubc-17, uig-1, unc-10, unc-103, unc-104, unc-13, unc-14, unc-15, unc-18,
unc-2, unc-25, unc-36, unc-41, unc-43, unc-49, unc-53, unc-58, unc-64, unc-68, unc-7, unc-73, unc-79, unc-80, unc-82, unc-83, unc-9, unc-96, zag-1, ZC190.4, zfh-2

Set: regulation of protein kinase C signaling (GO:0090036)
